Organism: Rattus norvegicus (genes given as human orthologs)
Source: Harmonizome dataset MoTrPAC Rat Endurance Exercise Training
Set type: tissue sample
Association: gene-tissue sample association by differential expression of gene across tissue samples
Measurement: gene expression by RNA-seq

Low expression (3):
CETN3 FGD1 RRAGB

Set: t52-hippocampus_female_2w
rat tissue sample identified by [tissue]_[sex]_[age in weeks] (Molecular Transducers of Physical Activity Consortium)
